ischemic stroke
Saccharomyces cerevisiae S288C, Alliance of Genome Resources disease annotations

A stroke that is characterized by a blood clot in a blood vessel blocking blood flow to the brain.

Identifier: DOID:0051062
Parent terms: is a stroke
Evidence codes: IEA electronic annotation

Associated genes (2):
- PPH21 (phosphoprotein phosphatase 2A catalytic subunit PPH21): marker via orthology, IEA based on Ppp2ca (Rno)
- PPH22 (phosphoprotein phosphatase 2A catalytic subunit PPH22): marker via orthology, IEA based on Ppp2ca (Rno)
